Organism: Homo sapiens
Source: miEAA, miRTarBase mature

microRNAs (28):
- hsa-miR-1184
- hsa-miR-1205
- hsa-miR-124-3p
- hsa-miR-1304-3p
- hsa-miR-17-3p
- hsa-miR-193b-3p
- hsa-miR-2277-3p
- hsa-miR-2278
- hsa-miR-2467-3p
- hsa-miR-3158-5p
- hsa-miR-3678-3p
- hsa-miR-375-3p
- hsa-miR-3917
- hsa-miR-3976
- hsa-miR-4273
- hsa-miR-4639-3p
- hsa-miR-4677-5p
- hsa-miR-4695-5p
- hsa-miR-4722-5p
- hsa-miR-485-5p
- hsa-miR-544a
- hsa-miR-603
- hsa-miR-6078
- hsa-miR-6165
- hsa-miR-6720-3p
- hsa-miR-6739-3p
- hsa-miR-6884-5p
- hsa-miR-7156-5p

microRNA set: ATOH8
